CEP44 (Homo sapiens): relations recorded in MSigDB transcription factor motif sets

CEP44 has its expression controlled by E4F1; ELK1; GABPA; GABPB2; HAND1; IRF1; STAT1.